Organism: Macaca mulatta
Source: Gene Ontology annotations
Aspect: biological process
Evidence codes: IBA biological aspect of ancestor; IEA electronic annotation

Genes annotated directly: involved in, IEA (6):
- BICD2 (BICD cargo adaptor 2)
- KIF5B (kinesin family member 5B)
- RANBP2 (RAN binding protein 2)
- SUN1 (Sad1 and UNC84 domain containing 1)
- SUN2 (Sad1 and UNC84 domain containing 2)
- SYNE2 (spectrin repeat containing nuclear envelope protein 2)

Genes annotated directly: involved in, IBA (6):
- NDE1 (nudE neurodevelopment protein 1)
- INTS13 (integrator complex subunit 13)
- DLGAP5 (DLG associated protein 5)
- SYNE1 (spectrin repeat containing nuclear envelope protein 1)
- NDEL1 (nudE neurodevelopment protein 1 like 1)
- NIN (ninein)

Further genes annotated to more specific terms (9):
- MISP (mitotic spindle positioning)
- LOC114669849
- TBCCD1 (TBCC domain containing 1)
- AKAP9 (A-kinase anchoring protein 9)
- DLG1 (discs large MAGUK scaffold protein 1)
- SPOUT1 (SPOUT domain containing methyltransferase 1)
- CEP83 (centrosomal protein 83)
- EZR (ezrin)
- GPSM2 (G protein signaling modulator 2)

GO term: centrosome localization
Any process in which a centrosome is transported to, and/or maintained in, a specific location within the cell.
Identifier: GO:0051642
Synonyms: centrosome localisation; establishment and maintenance of centrosome localization
Parent terms: is a microtubule organizing center localization
Child terms with annotated genes: establishment of centrosome localization (4); maintenance of centrosome location (5)
